Organism: Rattus norvegicus
Source: Rat Genome Database disease ontology annotations
Evidence codes: ISO sequence orthology

Genes annotated directly (1):
- Atp11c (ATPase phospholipid transporting 11C): ISO from OMIM; ISO from ClinVar PMID:25741868

Disease: X-linked congenital hemolytic anemia
A congenital hemolytic anemia characterized by mild congenital hemolytic anemia without morphologic red cell abnormalities that has material basis in hemizygous mutation in the ATP11C gene on chromosome Xq27.1.
Identifier: DOID:0111846
Synonyms: ATP11C-RELATED CONDITION; HACXL
Parent terms: is a X-linked recessive disease; is a congenital hemolytic anemia
